Disease: atrial fibrillation, familial, 7
Species: Homo sapiens
Database: GenCC gene-disease validity submissions
Identifier: MONDO:0012828

Genes (1):
- KCNA5 (potassium voltage-gated channel subfamily A member 5): moderate (autosomal dominant, Ambry Genetics); limited (autosomal dominant, Labcorp Genetics (formerly Invitae)) PMID:16772329 PMID:17266934; moderate (autosomal dominant, PanelApp Australia) PMID:16772329 PMID:19343045
